Gene list: Metaanalysis of Tuberculosis transcriptomic datasets
Species: Homo sapiens
Database: Enrichr library Enrichr Users Contributed Lists 2020
Set type: gene lists contributed by users
Resource: https://maayanlab.cloud/Enrichr

Genes (105):
LHFPL2 LMNB1 CLEC4D SMARCD3 CEACAM1 BATF2 DHRS9 HCAR2 CASP5 ZNF438 VAMP5 SERPING1 RTP4 PARP14 MYOF IFI44L PARP9 PSG4 GBP1 DYSF IFITM2 OSM EPSTI1 CEACAM7 C1QB
DYNLT1 IFI44 FBXO6 GYG1 MTHFD2 HCAR3 PSME2 PLSCR1 SAMD9L XAF1 IFITM3 TNFSF13B POLB MICB IFIH1 AIM2 UBE2L6 BCL6 PSG8 SLC22A4 KCNJ15 FCER1G LIMK2 CREB5 PSG9
TLR5 IL1B SLC26A8 SORT1 IFITM1 TRIM21 PSG3 TNFAIP6 PSG1 ATF3 BRSK1 GBP2 ANKRD22 ACTA2 GPR84 FLVCR2 MSRB2 HPSE P2RY14 CASP1 PSMB9 TNFSF10 CNIH4 JAK2 LY96
IFI30 IL15 IFI35 PSG6 STX11 IFIT2 ADM CASP4 GBP3 MICA GBP5 RAB24 SOD2 TAP2 IFIT3 DUSP3 PSG7 CEACAM6 KIF1B RAB20 SCO2 ANXA3 TIMM10 RSAD2 PSTPIP2
TAP1 GADD45B FFAR2 CEACAM5 STAT1
